Organism: Rattus norvegicus
Source: miEAA, GO Annotations indirect mature

microRNAs (1):
rno-miR-203a-3p

microRNA set: positive regulation of complement activation (GO:0045917)
